Organism: Homo sapiens
Source: Probes & Drugs

Targets (6):
- ACHE (acetylcholinesterase (Yt blood group)): biochemical pActivity 5.11
- ALOX5 (arachidonate 5-lipoxygenase): biochemical pActivity 7.3
- BCHE (butyrylcholinesterase): biochemical pActivity 5.88
- ELANE (elastase, neutrophil expressed): biochemical pActivity 4.72
- PTGS1 (prostaglandin-endoperoxide synthase 1): biochemical pActivity 5.75
- PTGS2 (prostaglandin-endoperoxide synthase 2): biochemical pActivity 5.38

Compound: NYMPHAEOL A
